Gene list: Proteins with Altered Expression in Amyotrophic Lateral Sclerosis
Species: Homo sapiens
Database: Enrichr library Elsevier Pathway Collection
Set type: genes taking part in a curated pathway
Resource: http://www.transgene.ru/disease-pathways/

Genes (19):
- BAD (BCL2 associated agonist of cell death)
- BAX (BCL2 associated X, apoptosis regulator)
- BCL2 (BCL2 apoptosis regulator)
- BCL2L1 (BCL2 like 1)
- CASP1 (caspase 1)
- CASP3 (caspase 3)
- CASP9 (caspase 9)
- CX3CL1 (C-X3-C motif chemokine ligand 1)
- CYBB (cytochrome b-245 beta chain)
- HNRNPK (heterogeneous nuclear ribonucleoprotein K)
- HSPA5 (heat shock protein family A (Hsp70) member 5)
- IL1B (interleukin 1 beta)
- IL6 (interleukin 6)
- NFE2L2 (NFE2 like bZIP transcription factor 2)
- PPARG (peroxisome proliferator activated receptor gamma)
- SLC1A2 (solute carrier family 1 member 2)
- TNF (tumor necrosis factor)
- TP53 (tumor protein p53)
- VEGFA (vascular endothelial growth factor A)
